GO term: negative regulation of adaptive immune response
Species: Mus musculus
Database: Gene Ontology annotations
Description: Any process that stops, prevents, or reduces the frequency, rate, or extent of an adaptive immune response.
Identifier: GO:0002820
Synonyms: down regulation of adaptive immune response; down-regulation of adaptive immune response; downregulation of adaptive immune response
Parent terms: is a regulation of adaptive immune response; is a negative regulation of immune response
Regulates: negatively regulates adaptive immune response
Child terms with annotated genes: negative regulation of adaptive immune response based on somatic recombination of immune receptors built from immunoglobulin superfamily domains (69); negative regulation of adaptive immune memory response (2)
Aspect: biological process
Evidence codes: IMP mutant phenotype

Genes annotated directly (2):
- Alox15 (arachidonate 15-lipoxygenase): involved in, IMP PMID:22503541
- Samsn1 (SAM domain, SH3 domain and nuclear localization signals, 1): involved in, IMP PMID:19923443

Further genes annotated to more specific terms (71):
- 4930438A08Rik (RIKEN cDNA 4930438A08 gene)
- Ahr (aryl-hydrocarbon receptor)
- Arg1 (arginase, liver)
- Ascl2 (achaete-scute family bHLH transcription factor 2)
- Bcl6 (B cell leukemia/lymphoma 6)
- C4bp (complement component 4 binding protein)
- Cd160 (CD160 antigen)
- Cd274 (CD274 antigen)
- Cd46 (CD46 antigen, complement regulatory protein)
- Cd69 (CD69 antigen)
- Cd80 (CD80 antigen)
- Ceacam1 (CEA cell adhesion molecule 1)
- Clec4g (C-type lectin domain family 4, member g)
- Cr1l (complement C3b/C4b receptor 1 like)
- Cr2 (complement receptor 2)
- Dusp22 (dual specificity phosphatase 22)
- Fbxo38 (F-box protein 38)
- Fcgr2b (Fc receptor, IgG, low affinity IIb)
- Foxj1 (forkhead box J1)
- Foxp3 (forkhead box P3)
- Havcr2 (hepatitis A virus cellular receptor 2)
- Hfe (homeostatic iron regulator)
- Ifnb1 (interferon beta 1, fibroblast)
- Il1rl1 (interleukin 1 receptor-like 1)
- Il2 (interleukin 2)
- Il20rb (interleukin 20 receptor beta)
- Il27ra (interleukin 27 receptor, alpha)
- Il33 (interleukin 33)
- Il4 (interleukin 4)
- Il4i1 (interleukin 4 induced 1)
- Il4ra (interleukin 4 receptor, alpha)
- Il7r (interleukin 7 receptor)
- Jak3 (Janus kinase 3)
- Klhl22 (kelch-like 22)
- Klrd1 (killer cell lectin-like receptor, subfamily D, member 1)
- Lag3 (lymphocyte-activation gene 3)
- Lao1 (L-amino acid oxidase 1)
- Lgals1 (lectin, galactose binding, soluble 1)
- Loxl3 (lysyl oxidase-like 3)
- Mapk3 (mitogen-activated protein kinase 3)
- Muc4 (mucin 4)
- Nckap1l (NCK associated protein 1 like)
- Ndfip1 (Nedd4 family interacting protein 1)
- Nod2 (nucleotide-binding oligomerization domain containing 2)
- Parp3 (poly (ADP-ribose) polymerase family, member 3)
- Pdcd1 (programmed cell death 1)
- Pf4 (platelet factor 4)
- Ppp3cb (protein phosphatase 3, catalytic subunit, beta isoform)
- Prkaa1 (protein kinase, AMP-activated, alpha 1 catalytic subunit)
- Ptpn6 (protein tyrosine phosphatase, non-receptor type 6)
- Ptprc (protein tyrosine phosphatase receptor type C)
- Rc3h1 (RING CCCH (C3H) domains 1)
- Rc3h2 (ring finger and CCCH-type zinc finger domains 2)
- Slamf1 (signaling lymphocytic activation molecule family member 1)
- Smad7 (SMAD family member 7)
- Spn (sialophorin)
- Stat5a (signal transducer and activator of transcription 5A)
- Susd4 (sushi domain containing 4)
- Syvn1 (synovial apoptosis inhibitor 1, synoviolin)
- Tbx21 (T-box 21)
- Tnfrsf14 (tumor necrosis factor receptor superfamily, member 14 (herpesvirus entry mediator))
- Tnfsf18 (tumor necrosis factor (ligand) superfamily, member 18)
- Tnfsf4 (tumor necrosis factor (ligand) superfamily, member 4)
- Ufl1 (UFM1 specific ligase 1)
- Usp5 (ubiquitin specific peptidase 5 (isopeptidase T))
- Vsir (V-set immunoregulatory receptor)
- Ywhag (tyrosine 3-monooxygenase/tryptophan 5-monooxygenase activation protein, gamma polypeptide)
- Zbtb7b (zinc finger and BTB domain containing 7B)
- Zc3h12a (zinc finger CCCH type containing 12A)
- Zdhhc9 (zinc finger, DHHC domain containing 9)
- Zp3r (zona pellucida 3 receptor)
